competitive fitness: decreased (part 21 of 27)
Saccharomyces cerevisiae S288C, Saccharomyces Genome Database phenotype annotations

The ability of a mutant strain to grow or survive under conditions of direct competition with wild type or other mutants.

Child terms with annotated genes: competitive fitness: decreased (ethanol) (1102); competitive fitness: decreased (nystatin) (126); competitive fitness: decreased (sodium chloride) (94); competitive fitness: decreased (galactose) (20); competitive fitness: decreased (glucitol) (15)

Genes whose perturbation gives this phenotype, continued:
- SRN2 (ESCRT-I subunit protein SRN2): null, competitive growth, minimal medium, Relative fitness score: 0.888 PMID:18622397; null, homozygous diploid, competitive growth, glycerol medium (YPG) PMID:23103169; null, homozygous diploid, competitive growth, rich medium (YPD) w/6% ethanol (ETH) PMID:23103169; 2 more
- SRO7: null, competitive growth, minimal medium, Relative fitness score: 0.972 PMID:18622397; null, homozygous diploid, competitive growth, YPD PMID:23103169; null, homozygous diploid, competitive growth, glycerol medium (YPG) PMID:23103169; 3 more
- SRO77 (putative Rab GTPase-binding protein SRO77): null, competitive growth, minimal medium, Relative fitness score: 0.995 PMID:18622397
- SRO9 (Sro9p): null, heterozygous diploid, competitive growth, YPD, Relative fitness score: 0.893 PMID:15716499; null, homozygous diploid, competitive growth, YPD, Relative fitness score: 0.885 PMID:15716499; null, homozygous diploid, competitive growth, YPD (16 h) PMID:16738548; 5 more
- SRP1: reduction of function, competitive growth, minimal medium, Relative fitness score: 0.987 PMID:18622397
- SRP102: reduction of function, competitive growth, minimal medium, Relative fitness score: 0.997 PMID:18622397
- SRP21 (signal recognition particle subunit SRP21): reduction of function, competitive growth, minimal medium, Relative fitness score: 0.936 PMID:18622397
- SRP40: null, homozygous diploid, competitive growth, YPD, Relative fitness score: 0.906 PMID:15716499; null, homozygous diploid, competitive growth, YPD (16 h) PMID:16738548; null, competitive growth, minimal medium, Relative fitness score: 0.916 PMID:18622397; 4 more
- SRP54: reduction of function, competitive growth, minimal medium, Relative fitness score: 0.992 PMID:18622397
- SRP68: reduction of function, competitive growth, minimal medium, Relative fitness score: 0.991 PMID:18622397
- SRS2: null, homozygous diploid, competitive growth, YPD, Relative fitness score: 0.906 PMID:15716499; null, homozygous diploid, competitive growth, YPD (16 h) PMID:16738548; null, competitive growth, minimal medium, Relative fitness score: 0.975 PMID:18622397; 4 more
- SRT1: null, competitive growth, minimal medium, Relative fitness score: 0.999 PMID:18622397
- SRV2: null, homozygous diploid, competitive growth, YPD, Relative fitness score: 0.88 PMID:15716499
- SSA1: null, competitive growth, minimal medium, Relative fitness score: 0.992 PMID:18622397; null, homozygous diploid, competitive growth, glycerol medium (YPG) PMID:23103169; null, homozygous diploid, competitive growth, synthetic oak exudate medium (OAK) PMID:23103169; 1 more
- SSA2: null, systematic mutation set, alkaline conditions (pH 8) PMID:12140549; null, competitive growth, minimal medium, Relative fitness score: 0.962 PMID:18622397; null, homozygous diploid, competitive growth, synthetic complete medium (SC) PMID:23103169
- SSB1: null, competitive growth, minimal medium, Relative fitness score: 0.968 PMID:18622397
- SSC1: reduction of function, competitive growth, minimal medium, Relative fitness score: 0.997 PMID:18622397
- SSD1: null, homozygous diploid, competitive growth, YPD, Relative fitness score: 0.954 PMID:15716499; null, competitive growth, minimal medium, Relative fitness score: 0.912 PMID:18622397; overexpression, competitive growth, decreased abundance within the barFLEX overexpression collection arrayed after 20 generations of poo PMID:23050238; 4 more
- SSE1: null, homozygous diploid, competitive growth, YPD, Relative fitness score: 0.821 PMID:15716499; null, competitive growth, minimal medium, Relative fitness score: 0.484 PMID:18622397; null, homozygous diploid, competitive growth, YPD PMID:23103169; 2 more
- SSE2: null, competitive growth, minimal medium, Relative fitness score: 0.976 PMID:18622397
- SSF1: null, competitive growth, minimal medium, Relative fitness score: 0.857 PMID:18622397; null, homozygous diploid, competitive growth, YPD PMID:23103169; null, homozygous diploid, competitive growth, glycerol medium (YPG) PMID:23103169; 3 more
- SSF2: null, competitive growth, minimal medium, Relative fitness score: 0.999 PMID:18622397
- SSH1: null, homozygous diploid, competitive growth, YPD, Relative fitness score: 0.871 PMID:15716499; null, competitive growth, minimal medium, Relative fitness score: 0.978 PMID:18622397; null, homozygous diploid, competitive growth, YPD PMID:23103169; 4 more
- SSH4: null, competitive growth, minimal medium, Relative fitness score: 0.999 PMID:18622397
- SSK1: null, systematic mutation set, alkaline conditions (pH 8) PMID:12140549; null, competitive growth, minimal medium, Relative fitness score: 0.991 PMID:18622397; null, homozygous diploid, competitive growth, rich medium (YPD) w/6% ethanol (ETH) PMID:23103169
- SSK2: null, competitive growth, minimal medium, Relative fitness score: 0.995 PMID:18622397; overexpression, competitive growth, decreased abundance within the barFLEX overexpression collection arrayed after 20 generations of poo PMID:23050238
- SSK22 (mitogen-activated protein kinase kinase kinase SSK22): overexpression, competitive growth, decreased abundance within the barFLEX overexpression collection arrayed after 20 generations of poo PMID:23050238
- SSL1: reduction of function, competitive growth, minimal medium, Relative fitness score: 0.999 PMID:18622397
- SSN2: null, homozygous diploid, competitive growth, YPD, Relative fitness score: 0.896 PMID:15716499; null, homozygous diploid, competitive growth, YPD (16 h) PMID:16738548; null, competitive growth, minimal medium, Relative fitness score: 0.757 PMID:18622397; 4 more
- SSN3: null, homozygous diploid, competitive growth, YPD, Relative fitness score: 0.905 PMID:15716499; null, homozygous diploid, competitive growth, YPD (16 h) PMID:16738548; null, homozygous diploid, competitive growth, YPD PMID:23103169; 4 more
- SSN8: null, homozygous diploid, competitive growth, YPD, Relative fitness score: 0.864 PMID:15716499; null, homozygous diploid, competitive growth, YPD (16 h) PMID:16738548; null, homozygous diploid, competitive growth, YPD PMID:23103169; 4 more
- SSO1: null, competitive growth, minimal medium, Relative fitness score: 0.989 PMID:18622397; null, homozygous diploid, competitive growth, conditions that mimic Phase II of a batch fermentation (equi PMID:24040173
- SSO2: null, competitive growth, minimal medium, Relative fitness score: 0.833 PMID:18622397; null, homozygous diploid, competitive growth, conditions that mimic Phase II of a batch fermentation (equi PMID:24040173
- SSQ1: null, homozygous diploid, competitive growth, YPD, Relative fitness score: 0.875 PMID:15716499; null, homozygous diploid, competitive growth, YPD PMID:23103169; null, homozygous diploid, competitive growth, glycerol medium (YPG) PMID:23103169; 3 more
- SST2: null, competitive growth, minimal medium, Relative fitness score: 0.918 PMID:18622397
- SSU1: null, competitive growth, minimal medium, Relative fitness score: 0.995 PMID:18622397; null, homozygous diploid, competitive growth, conditions that mimic Phase II of a batch fermentation (equi PMID:24040173
- SSZ1: null, homozygous diploid, competitive growth, YPD, Relative fitness score: 0.857 PMID:15716499
- STB1: null, competitive growth, minimal medium, Relative fitness score: 0.99 PMID:18622397
- STB2: null, homozygous diploid, competitive growth, synthetic complete medium (SC) PMID:23103169
- STB3: null, competitive growth, minimal medium, Relative fitness score: 0.983 PMID:18622397; overexpression, competitive growth, decreased abundance within the barFLEX overexpression collection arrayed after 20 generations of poo PMID:23050238; null, homozygous diploid, competitive growth, synthetic oak exudate medium (OAK) PMID:23103169
- STB4 (Stb4p): null, competitive growth, minimal medium, Relative fitness score: 0.998 PMID:18622397
- STB5 (Stb5p): null, systematic mutation set, synthetic medium (minimal +his/leu/ura medium) PMID:12140549; null, competitive growth, minimal medium, Relative fitness score: 0.83 PMID:18622397; null, homozygous diploid, competitive growth, glycerol medium (YPG) PMID:23103169; 2 more
- STD1 (Std1p): null, homozygous diploid, competitive growth, synthetic complete medium (SC) PMID:23103169
- STE12 (homeodomain family transcription factor STE12): overexpression, competitive growth, decreased abundance within the barFLEX overexpression collection arrayed after 20 generations of poo PMID:23050238
- STE23: null, competitive growth, minimal medium, Relative fitness score: 0.993 PMID:18622397
- STE4: overexpression, competitive growth, decreased abundance within the barFLEX overexpression collection arrayed after 20 generations of poo PMID:23050238
- STE5: overexpression, competitive growth, decreased abundance within the barFLEX overexpression collection arrayed after 20 generations of poo PMID:23050238
- STE50: null, systematic mutation set, synthetic complete medium (SC) PMID:12140549; null, competitive growth, minimal medium, Relative fitness score: 0.876 PMID:18622397
- STF1: null, competitive growth, minimal medium, Relative fitness score: 0.997 PMID:18622397
- STF2: null, competitive growth, minimal medium, Relative fitness score: 0.997 PMID:18622397
- STH1: null, heterozygous diploid, competitive growth, YPD, Relative fitness score: 0.96 PMID:15716499; reduction of function, competitive growth, minimal medium, Relative fitness score: 0.991 PMID:18622397
- STI1: null, competitive growth, minimal medium, Relative fitness score: 0.984 PMID:18622397; null, homozygous diploid, competitive growth, synthetic complete medium (SC) PMID:23103169
- STL1: null, competitive growth, minimal medium, Relative fitness score: 0.999 PMID:18622397; overexpression, competitive growth, decreased abundance within the barFLEX overexpression collection arrayed after 20 generations of poo PMID:23050238; null, homozygous diploid, competitive growth, glycerol medium (YPG) PMID:23103169
- STM1: null, competitive growth, minimal medium, Relative fitness score: 0.925 PMID:18622397; null, homozygous diploid, competitive growth, synthetic complete medium (SC) PMID:23103169; null, homozygous diploid, competitive growth, synthetic oak exudate medium (OAK) PMID:23103169
- STN1: reduction of function, competitive growth, minimal medium, Relative fitness score: 0.979 PMID:18622397
- STO1: null, homozygous diploid, competitive growth, YPD, Relative fitness score: 0.793 PMID:15716499; null, homozygous diploid, competitive growth, YPD PMID:23103169; null, homozygous diploid, competitive growth, rich medium (YPD) w/6% ethanol (ETH) PMID:23103169; 2 more
- STP1: null, homozygous diploid, competitive growth, YPD, Relative fitness score: 0.848 PMID:15716499; null, competitive growth, minimal medium, Relative fitness score: 0.871 PMID:18622397; null, homozygous diploid, competitive growth, YPD PMID:23103169; 1 more
- STP2: null, systematic mutation set, synthetic medium (synthetic complete - trp medium) PMID:12140549; null, homozygous diploid, competitive growth, conditions that mimic Phase I of a batch fermentation (equiv PMID:24040173
- STP22: null, homozygous diploid, competitive growth, glycerol medium (YPG) PMID:23103169; null, homozygous diploid, competitive growth, rich medium (YPD) w/6% ethanol (ETH) PMID:23103169; null, homozygous diploid, competitive growth, synthetic complete medium (SC) PMID:23103169; 1 more
- STP3: null, competitive growth, minimal medium, Relative fitness score: 0.989 PMID:18622397; null, homozygous diploid, competitive growth, glycerol medium (YPG) PMID:23103169
- STP4: null, homozygous diploid, competitive growth, YPD, Relative fitness score: 0.966 PMID:15716499; null, homozygous diploid, competitive growth, YPD PMID:23103169; null, homozygous diploid, competitive growth, rich medium (YPD) w/6% ethanol (ETH) PMID:23103169; 2 more
- STR2: null, competitive growth, minimal medium, Relative fitness score: 0.996 PMID:18622397
- STT4: reduction of function, competitive growth, minimal medium, Relative fitness score: 0.994 PMID:18622397
- STV1: null, competitive growth, minimal medium, Relative fitness score: 0.957 PMID:18622397; null, homozygous diploid, competitive growth, glycerol medium (YPG) PMID:23103169; null, homozygous diploid, competitive growth, synthetic complete medium (SC) PMID:23103169; 1 more
- SUB1: null, competitive growth, minimal medium, Relative fitness score: 0.957 PMID:18622397; null, homozygous diploid, competitive growth, glycerol medium (YPG) PMID:23103169; null, homozygous diploid, competitive growth, rich medium (YPD) w/6% ethanol (ETH) PMID:23103169; 1 more
- SUC2: null, competitive growth, minimal medium, Relative fitness score: 0.999 PMID:18622397
- SUE1 (Sue1p): null, competitive growth, minimal medium, Relative fitness score: 0.999 PMID:18622397
- SUI1: reduction of function, competitive growth, minimal medium, Relative fitness score: 0.721 PMID:18622397
- SUI2 (translation initiation factor eIF2 subunit alpha): null, heterozygous diploid, competitive growth, YPD, Relative fitness score: 0.91 PMID:15716499; reduction of function, competitive growth, minimal medium, Relative fitness score: 0.816 PMID:18622397
- SUI3: null, heterozygous diploid, competitive growth, YPD, Relative fitness score: 0.942 PMID:15716499
- SUM1: null, homozygous diploid, competitive growth, YPD, Relative fitness score: 0.97 PMID:15716499; null, competitive growth, minimal medium, Relative fitness score: 0.975 PMID:18622397; overexpression, competitive growth, decreased abundance within the barFLEX overexpression collection arrayed after 20 generations of poo PMID:23050238
- SUP45: reduction of function, competitive growth, minimal medium, Relative fitness score: 0.989 PMID:18622397
- SUR1: null, competitive growth, minimal medium, Relative fitness score: 0.985 PMID:18622397; null, homozygous diploid, competitive growth, YPD PMID:23103169; null, homozygous diploid, competitive growth, synthetic complete medium (SC) PMID:23103169; 1 more
- SUR2 (sphingosine hydroxylase): null, systematic mutation set, alkaline conditions (pH 8) PMID:12140549; null, homozygous diploid, competitive growth, glycerol medium (YPG) PMID:23103169; null, homozygous diploid, competitive growth, synthetic complete medium (SC) PMID:23103169
- SUR7: null, homozygous diploid, competitive growth, synthetic oak exudate medium (OAK) PMID:23103169
- SUT1: null, systematic mutation set, synthetic complete medium (SC) PMID:12140549; null, competitive growth, minimal medium, Relative fitness score: 0.943 PMID:18622397; overexpression, competitive growth, decreased abundance within the barFLEX overexpression collection arrayed after 20 generations of poo PMID:23050238
- SUT2: null, competitive growth, minimal medium, Relative fitness score: 0.997 PMID:18622397
- SUV3: null, homozygous diploid, competitive growth, YPD, Relative fitness score: 0.832 PMID:15716499
- SVL3: null, competitive growth, minimal medium, Relative fitness score: 0.984 PMID:18622397; overexpression, competitive growth, decreased abundance within the barFLEX overexpression collection arrayed after 20 generations of poo PMID:23050238
- SVP26: null, homozygous diploid, competitive growth, glycerol medium (YPG) PMID:23103169
- SWA2: null, homozygous diploid, competitive growth, YPD, Relative fitness score: 0.833 PMID:15716499; null, competitive growth, minimal medium, Relative fitness score: 0.948 PMID:18622397; null, homozygous diploid, competitive growth, YPD PMID:23103169; 4 more
- SWC3: null, systematic mutation set, alkaline conditions (pH 8) PMID:12140549; null, homozygous diploid, competitive growth, YPD, Relative fitness score: 0.957 PMID:15716499; null, competitive growth, minimal medium, Relative fitness score: 0.882 PMID:18622397; 3 more
- SWC5: null, homozygous diploid, competitive growth, YPD, Relative fitness score: 0.953 PMID:15716499; null, competitive growth, minimal medium, Relative fitness score: 0.843 PMID:18622397; null, homozygous diploid, competitive growth, YPD PMID:23103169; 1 more
- SWD1: null, systematic mutation set, alkaline conditions (pH 8) PMID:12140549; null, competitive growth, minimal medium, Relative fitness score: 0.962 PMID:18622397; null, homozygous diploid, competitive growth, YPD PMID:23103169; 3 more
- SWD3: null, homozygous diploid, competitive growth, YPD, Relative fitness score: 0.964 PMID:15716499; null, competitive growth, minimal medium, Relative fitness score: 0.919 PMID:18622397; null, homozygous diploid, competitive growth, YPD PMID:23103169; 4 more
- SWE1: null, systematic mutation set, alkaline conditions (pH 8) PMID:12140549; null, competitive growth, minimal medium, Relative fitness score: 0.993 PMID:18622397; null, homozygous diploid, competitive growth, synthetic complete medium (SC) PMID:23103169
- SWF1: null, homozygous diploid, competitive growth, YPD, Relative fitness score: 0.832 PMID:15716499; null, homozygous diploid, competitive growth, YPD (16 h) PMID:16738548; null, homozygous diploid, competitive growth, YPD PMID:23103169; 4 more
- SWH1: overexpression, competitive growth, decreased abundance within the barFLEX overexpression collection arrayed after 20 generations of poo PMID:23050238; null, homozygous diploid, competitive growth, synthetic oak exudate medium (OAK) PMID:23103169
- SWI1: reduction of function, competitive growth, minimal medium, Relative fitness score: 0.994 PMID:18622397
- SWI3: null, homozygous diploid, competitive growth, YPD, Relative fitness score: 0.881 PMID:15716499; null, homozygous diploid, competitive growth, YPD PMID:23103169; null, homozygous diploid, competitive growth, glycerol medium (YPG) PMID:23103169; 3 more
- SWI4: null, homozygous diploid, competitive growth, YPD, Relative fitness score: 0.936 PMID:15716499; null, homozygous diploid, competitive growth, YPD (16 h) PMID:16738548; null, competitive growth, minimal medium, Relative fitness score: 0.927 PMID:18622397; 4 more
- SWI5: null, competitive growth, minimal medium, Relative fitness score: 0.838 PMID:18622397; null, homozygous diploid, competitive growth, glycerol medium (YPG) PMID:23103169; null, homozygous diploid, competitive growth, rich medium (YPD) w/6% ethanol (ETH) PMID:23103169; 1 more
- SWI6: null, homozygous diploid, competitive growth, YPD, Relative fitness score: 0.865 PMID:15716499; null, homozygous diploid, competitive growth, YPD (16 h) PMID:16738548; null, competitive growth, minimal medium, Relative fitness score: 0.637 PMID:18622397
- SWM1: null, competitive growth, minimal medium, Relative fitness score: 0.949 PMID:18622397; null, homozygous diploid, competitive growth, rich medium (YPD) w/6% ethanol (ETH) PMID:23103169; null, homozygous diploid, competitive growth, synthetic oak exudate medium (OAK) PMID:23103169
- SWM2: null, systematic mutation set, synthetic medium (synthetic complete - trp medium) PMID:12140549; null, homozygous diploid, competitive growth, YPD, Relative fitness score: 0.91 PMID:15716499; null, homozygous diploid, competitive growth, YPD (16 h) PMID:16738548; 4 more
- SWP82: null, competitive growth, minimal medium, Relative fitness score: 0.877 PMID:18622397; null, homozygous diploid, competitive growth, glycerol medium (YPG) PMID:23103169; null, homozygous diploid, competitive growth, rich medium (YPD) w/6% ethanol (ETH) PMID:23103169; 2 more
- SWR1: null, homozygous diploid, competitive growth, YPD, Relative fitness score: 0.931 PMID:15716499; null, competitive growth, minimal medium, Relative fitness score: 0.883 PMID:18622397; overexpression, competitive growth, decreased abundance within the barFLEX overexpression collection arrayed after 20 generations of poo PMID:23050238; 2 more
- SWS2: null, homozygous diploid, competitive growth, YPD, Relative fitness score: 0.723 PMID:15716499; null, competitive growth, minimal medium, Relative fitness score: 0.988 PMID:18622397
- SWT21: null, competitive growth, minimal medium, Relative fitness score: 0.999 PMID:18622397
- SXM1 (Sxm1p): null, systematic mutation set, alkaline conditions (pH 8) PMID:12140549; null, competitive growth, minimal medium, Relative fitness score: 0.96 PMID:18622397; overexpression, competitive growth, decreased abundance within the barFLEX overexpression collection arrayed after 20 generations of poo PMID:23050238; 2 more
- SYC1: null, competitive growth, minimal medium, Relative fitness score: 0.996 PMID:18622397
- SYF2: null, competitive growth, minimal medium, Relative fitness score: 0.997 PMID:18622397; null, homozygous diploid, competitive growth, conditions that mimic Phase II of a batch fermentation (equi PMID:24040173
- SYG1: null, homozygous diploid, competitive growth, YPD PMID:23103169; null, homozygous diploid, competitive growth, glycerol medium (YPG) PMID:23103169; null, homozygous diploid, competitive growth, rich medium (YPD) w/6% ethanol (ETH) PMID:23103169; 2 more
- SYH1: null, systematic mutation set, alkaline conditions (pH 8) PMID:12140549; null, competitive growth, minimal medium, Relative fitness score: 0.961 PMID:18622397; null, homozygous diploid, competitive growth, conditions that mimic Phase II of a batch fermentation (equi PMID:24040173
- SYO1: null, homozygous diploid, competitive growth, YPD, Relative fitness score: 0.904 PMID:15716499; null, homozygous diploid, competitive growth, YPD (16 h) PMID:16738548; null, homozygous diploid, competitive growth, YPD PMID:23103169; 3 more
- SYS1: null, systematic mutation set, alkaline conditions (pH 8) PMID:12140549; null, competitive growth, minimal medium, Relative fitness score: 0.92 PMID:18622397; null, homozygous diploid, competitive growth, glycerol medium (YPG) PMID:23103169; 3 more
- SYT1: null, homozygous diploid, competitive growth, synthetic complete medium (SC) PMID:23103169
- TAD1: null, competitive growth, minimal medium, Relative fitness score: 0.994 PMID:18622397
- TAE1: null, competitive growth, minimal medium, Relative fitness score: 0.995 PMID:18622397; null, homozygous diploid, competitive growth, synthetic complete medium (SC) PMID:23103169
- TAF1: null, heterozygous diploid, competitive growth, YPD, Relative fitness score: 0.943 PMID:15716499
- TAF10: reduction of function, competitive growth, minimal medium, Relative fitness score: 0.875 PMID:18622397
- TAF12: null, heterozygous diploid, competitive growth, YPD, Relative fitness score: 0.971 PMID:15716499; reduction of function, competitive growth, minimal medium, Relative fitness score: 0.972 PMID:18622397
- TAF13: reduction of function, competitive growth, minimal medium, Relative fitness score: 0.826 PMID:18622397
- TAF14 (TATA-binding protein-associated factor TAF14): null, homozygous diploid, competitive growth, YPD, Relative fitness score: 0.94 PMID:15716499; null, competitive growth, minimal medium, Relative fitness score: 0.838 PMID:18622397; null, homozygous diploid, competitive growth, YPD PMID:23103169; 4 more
- TAF3: overexpression, competitive growth, decreased abundance within the barFLEX overexpression collection arrayed after 20 generations of poo PMID:23050238
- TAF4 (Taf4p): reduction of function, competitive growth, minimal medium, Relative fitness score: 0.992 PMID:18622397
- TAF5 (chromatin modification protein): null, heterozygous diploid, competitive growth, YPD, Relative fitness score: 0.964 PMID:15716499
- TAF8: overexpression, competitive growth, decreased abundance within the barFLEX overexpression collection arrayed after 20 generations of poo PMID:23050238
- TAF9: reduction of function, competitive growth, minimal medium, Relative fitness score: 0.985 PMID:18622397
- TAG1: overexpression, competitive growth, decreased abundance within the barFLEX overexpression collection arrayed after 20 generations of poo PMID:23050238
- TAH1: null, homozygous diploid, competitive growth, rich medium (YPD) w/6% ethanol (ETH) PMID:23103169
- TAL1: null, homozygous diploid, competitive growth, glycerol medium (YPG) PMID:23103169; null, homozygous diploid, competitive growth, synthetic complete medium (SC) PMID:23103169
- TAM41: reduction of function, competitive growth, minimal medium, Relative fitness score: 0.949 PMID:18622397
- TAN1 (putative tRNA acetyltransferase): null, competitive growth, minimal medium, Relative fitness score: 0.99 PMID:18622397; null, homozygous diploid, competitive growth, YPD PMID:23103169; null, homozygous diploid, competitive growth, rich medium (YPD) w/6% ethanol (ETH) PMID:23103169; 2 more
- TAO3: reduction of function, competitive growth, minimal medium, Relative fitness score: 0.989 PMID:18622397
- TAT1 (amino acid transporter TAT1): null, systematic mutation set, synthetic complete medium (SC) PMID:12140549; overexpression, competitive growth, decreased abundance within the barFLEX overexpression collection arrayed after 20 generations of poo PMID:23050238; null, homozygous diploid, competitive growth, synthetic complete medium (SC) PMID:23103169
- TAT2: null, homozygous diploid, competitive growth, YPD, Relative fitness score: 0.975 PMID:15716499; null, homozygous diploid, competitive growth, YPD PMID:23103169; null, homozygous diploid, competitive growth, glycerol medium (YPG) PMID:23103169; 1 more
- TAZ1: null, competitive growth, minimal medium, Relative fitness score: 0.993 PMID:18622397
- TBF1: null, competitive growth, minimal medium, Relative fitness score: 0.962 PMID:18622397; overexpression, competitive growth, decreased abundance within the barFLEX overexpression collection arrayed after 20 generations of poo PMID:23050238
- TBS1: null, competitive growth, minimal medium, Relative fitness score: 0.984 PMID:18622397; null, homozygous diploid, competitive growth, synthetic oak exudate medium (OAK) PMID:23103169
- TCA17: null, homozygous diploid, competitive growth, YPD PMID:23103169; null, homozygous diploid, competitive growth, glycerol medium (YPG) PMID:23103169; null, homozygous diploid, competitive growth, rich medium (YPD) w/6% ethanol (ETH) PMID:23103169; 1 more
- TCB2: null, competitive growth, minimal medium, Relative fitness score: 0.942 PMID:18622397
- TCB3: null, competitive growth, minimal medium, Relative fitness score: 0.971 PMID:18622397; overexpression, competitive growth, decreased abundance within the barFLEX overexpression collection arrayed after 20 generations of poo PMID:23050238; null, homozygous diploid, competitive growth, synthetic complete medium (SC) PMID:23103169; 2 more
- TCD1: null, competitive growth, minimal medium, Relative fitness score: 0.926 PMID:18622397; null, homozygous diploid, competitive growth, YPD PMID:23103169; null, homozygous diploid, competitive growth, glycerol medium (YPG) PMID:23103169; 2 more
- TCD2: null, competitive growth, minimal medium, Relative fitness score: 0.977 PMID:18622397; null, homozygous diploid, competitive growth, glycerol medium (YPG) PMID:23103169; null, homozygous diploid, competitive growth, rich medium (YPD) w/6% ethanol (ETH) PMID:23103169; 2 more
- TCM62: null, competitive growth, minimal medium, Relative fitness score: 0.917 PMID:18622397; null, homozygous diploid, competitive growth, glycerol medium (YPG) PMID:23103169; null, homozygous diploid, competitive growth, synthetic complete medium (SC) PMID:23103169
- TCO89: null, homozygous diploid, competitive growth, YPD, Relative fitness score: 0.902 PMID:15716499; null, homozygous diploid, competitive growth, YPD (16 h) PMID:16738548; null, homozygous diploid, competitive growth, YPD PMID:23103169; 4 more
- TCP1: null, heterozygous diploid, competitive growth, YPD, Relative fitness score: 0.964 PMID:15716499; reduction of function, competitive growth, minimal medium, Relative fitness score: 0.998 PMID:18622397; overexpression, competitive growth, decreased abundance within the barFLEX overexpression collection arrayed after 20 generations of poo PMID:23050238
- TDA1: null, competitive growth, minimal medium, Relative fitness score: 0.993 PMID:18622397
- TDA10: null, competitive growth, minimal medium, Relative fitness score: 0.983 PMID:18622397
- TDA3: null, competitive growth, minimal medium, Relative fitness score: 0.99 PMID:18622397; overexpression, competitive growth, decreased abundance within the barFLEX overexpression collection arrayed after 20 generations of poo PMID:23050238; null, homozygous diploid, competitive growth, glycerol medium (YPG) PMID:23103169; 2 more
- TDA5 (Tda5p): null, homozygous diploid, competitive growth, YPD, Relative fitness score: 0.928 PMID:15716499; null, homozygous diploid, competitive growth, YPD (16 h) PMID:16738548; null, competitive growth, minimal medium, Relative fitness score: 0.969 PMID:18622397; 5 more
- TDA6: null, competitive growth, minimal medium, Relative fitness score: 0.999 PMID:18622397
- TDA9: null, competitive growth, minimal medium, Relative fitness score: 0.9 PMID:18622397; overexpression, competitive growth, decreased abundance within the barFLEX overexpression collection arrayed after 20 generations of poo PMID:23050238
- TDH1: null, homozygous diploid, competitive growth, YPD PMID:23103169; null, homozygous diploid, competitive growth, glycerol medium (YPG) PMID:23103169; null, homozygous diploid, competitive growth, rich medium (YPD) w/6% ethanol (ETH) PMID:23103169; 2 more
- TDH3: null, homozygous diploid, competitive growth, YPD, Relative fitness score: 0.971 PMID:15716499; null, competitive growth, minimal medium, Relative fitness score: 0.943 PMID:18622397; null, homozygous diploid, competitive growth, YPD PMID:23103169; 3 more
- TDP1: null, competitive growth, minimal medium, Relative fitness score: 0.987 PMID:18622397
- TEC1: null, competitive growth, minimal medium, Relative fitness score: 0.983 PMID:18622397; overexpression, competitive growth, decreased abundance within the barFLEX overexpression collection arrayed after 20 generations of poo PMID:23050238
- TED1 (Ted1p): null, homozygous diploid, competitive growth, YPD, Relative fitness score: 0.944 PMID:15716499
- TEF2: null, competitive growth, minimal medium, Relative fitness score: 0.944 PMID:18622397
- TEF4: null, competitive growth, minimal medium, Relative fitness score: 0.931 PMID:18622397; null, homozygous diploid, competitive growth, synthetic complete medium (SC) PMID:23103169
- TEL1: null, competitive growth, minimal medium, Relative fitness score: 0.993 PMID:18622397
